# Sertoli cell development

Organism: Homo sapiens
Source: miEAA, miRPathDB GO Biological process mature

microRNAs (3):
hsa-miR-200c-3p, hsa-miR-206, hsa-miR-21-5p
